# compound 12b [PMID: 31465220]

Organism: Homo sapiens
Source: Probes & Drugs

Targets (11):
- MAPKAP1 (MAPK associated protein 1): cellular pActivity 7.03
- PIK3R1 (phosphoinositide-3-kinase regulatory subunit 1): biochemical pActivity 5.77
- RICTOR (RPTOR independent companion of MTOR complex 2): cellular pActivity 7.03
- MLST8 (MTOR associated protein MLST8): cellular pActivity 7.22
- RPTOR (regulatory associated protein of MTOR complex 1): cellular pActivity 7.22
- MTOR (mechanistic target of rapamycin kinase): inhibitor; biochemical pActivity 7.85
- PIK3CB (phosphatidylinositol-4,5-bisphosphate 3-kinase catalytic subunit beta): inhibitor; biochemical pActivity 5.12
- PIK3CG (phosphatidylinositol-4,5-bisphosphate 3-kinase catalytic subunit gamma): biochemical pActivity 4.96
- PIK3CD (phosphatidylinositol-4,5-bisphosphate 3-kinase catalytic subunit delta): biochemical pActivity 4.92
- PIK3C3 (phosphatidylinositol 3-kinase catalytic subunit type 3): inhibitor; biochemical pActivity 5.49
- PIK3CA (phosphatidylinositol-4,5-bisphosphate 3-kinase catalytic subunit alpha): biochemical pActivity 5.77
